PMC3101870 F1
Homo sapiens, Enrichr library PFOCR Pathways 2023

Study: PMC3101870
Set type: genes read from a pathway figure of a published paper
Resource: https://pfocr.wikipathways.org/

Genes (9):
- BAD (BCL2 associated agonist of cell death)
- GHRH (growth hormone releasing hormone)
- GRB2 (growth factor receptor bound protein 2)
- IGF1 (insulin like growth factor 1)
- IGF1R (insulin like growth factor 1 receptor)
- IGF2 (insulin like growth factor 2)
- IGF2R (insulin like growth factor 2 receptor)
- MTOR (mechanistic target of rapamycin kinase)
- PTEN (phosphatase and tensin homolog)
